bendamustine
Homo sapiens, DrugCentral

Targets (6):
- HDAC1 (histone deacetylase 1): pIC50 7.77; enzyme
- HDAC10 (histone deacetylase 10): pIC50 7.14; enzyme
- HDAC2 (histone deacetylase 2): pIC50 8.05; enzyme
- HDAC3 (histone deacetylase 3): pIC50 7.6; enzyme
- HDAC6 (histone deacetylase 6): pIC50 8.22; enzyme
- HDAC8 (histone deacetylase 8): pIC50 6.97; enzyme
